pyridoxal phosphate binding
Homo sapiens, Gene Ontology annotations

Binding to pyridoxal 5' phosphate, 3-hydroxy-5-(hydroxymethyl)-2-methyl4-pyridine carboxaldehyde 5' phosphate, the biologically active form of vitamin B6.

Identifier: GO:0030170
Parent terms: is a anion binding; is a vitamin B6 binding
Aspect: molecular function
Evidence codes: IBA biological aspect of ancestor; IDA direct assay; IEA electronic annotation; IMP mutant phenotype; ISS sequence or structural similarity; NAS non-traceable author statement

Genes annotated directly (17):
- SRR (serine racemase): enables, IDA PMID:20106978; IEA; ISS; IBA
- UBB (ubiquitin B): enables, ISS
- SDS (serine dehydratase): enables, IDA PMID:15689518; IMP PMID:16580895; IEA
- SHMT2 (serine hydroxymethyltransferase 2): enables, IDA PMID:25619277; IEA; IBA
- ACCS (1-aminocyclopropane-1-carboxylate synthase homolog (inactive)): enables, NAS PMID:11470512; IEA
- PSAT1 (phosphoserine aminotransferase 1): enables, IBA
- THNSL2 (threonine synthase like 2): enables, IBA; IEA; ISS PMID:17034760
- PDXK (pyridoxal kinase): enables, IDA PMID:16600635
- ABAT (4-aminobutyrate aminotransferase): enables, IDA PMID:15650327; IEA; IBA
- SHMT1 (serine hydroxymethyltransferase 1): enables, IDA PMID:17482557; IDA PMID:24698160; IDA PMID:9753690; IEA; 1 more
- CTH (cystathionine gamma-lyase): enables, IDA PMID:10212249; IDA PMID:19019829; IEA; IBA
- PNPO (pyridoxamine 5'-phosphate oxidase): enables, IDA PMID:12824491
- PLPBP (pyridoxal phosphate binding protein): enables, IEA; IBA
- AGXT (alanine--glyoxylate aminotransferase): enables, IMP PMID:15802217; IDA PMID:17696873; IDA PMID:20133649
- CISD1 (CDGSH iron sulfur domain 1): enables, IDA PMID:36194135
- CBS (cystathionine beta-synthase): enables, IDA PMID:18776696; IDA PMID:7929220
- ALB (albumin): enables, IDA PMID:16201370

Genes annotated directly: enables, IEA (38):
- AADAT (aminoadipate aminotransferase)
- ACCSL (1-aminocyclopropane-1-carboxylate synthase homolog (inactive) like)
- AGXT2 (alanine--glyoxylate aminotransferase 2)
- ALAS1 (5'-aminolevulinate synthase 1)
- ALAS2 (5'-aminolevulinate synthase 2)
- CSAD (cysteine sulfinic acid decarboxylase)
- DDC (dopa decarboxylase)
- ETNPPL (ethanolamine-phosphate phospho-lyase)
- GAD1 (glutamate decarboxylase 1)
- GAD2 (glutamate decarboxylase 2)
- GADL1 (GAD like acidic amino acid decarboxylase 1)
- GCAT (glycine C-acetyltransferase)
- GOT1 (glutamic-oxaloacetic transaminase 1)
- GOT1L1 (glutamic-oxaloacetic transaminase 1 like 1)
- GOT2 (glutamic-oxaloacetic transaminase 2)
- GPT (glutamic--pyruvic transaminase)
- GPT2 (glutamic--pyruvic transaminase 2)
- HDC (histidine decarboxylase)
- KYAT1 (kynurenine aminotransferase 1)
- KYAT3 (kynurenine aminotransferase 3)
- KYNU (kynureninase)
- MOCOS (molybdenum cofactor sulfurase)
- MTARC1 (mitochondrial amidoxime reducing component 1)
- MTARC2 (mitochondrial amidoxime reducing component 2)
- NFS1 (NFS1 cysteine desulfurase)
- OAT (ornithine aminotransferase)
- PDXDC1 (pyridoxal dependent decarboxylase domain containing 1)
- PDXDC2P (pyridoxal dependent decarboxylase domain containing 2, pseudogene)
- PHYKPL (5-phosphohydroxy-L-lysine phospho-lyase)
- PYGB (glycogen phosphorylase B)
- PYGL (glycogen phosphorylase L)
- PYGM (glycogen phosphorylase, muscle associated)
- SDSL (serine dehydratase like)
- SGPL1 (sphingosine-1-phosphate lyase 1)
- SPTLC1 (serine palmitoyltransferase long chain base subunit 1)
- SPTLC2 (serine palmitoyltransferase long chain base subunit 2)
- SPTLC3 (serine palmitoyltransferase long chain base subunit 3)
- TAT (tyrosine aminotransferase)
